# Hermansky-Pudlak syndrome 4

Organism: Xenopus tropicalis
Source: Alliance of Genome Resources disease annotations
Evidence codes: IEA electronic annotation

A Hermansky-Pudlak syndrome that has material basis in homozygous or compound heterozygous mutation in the HPS4 gene on chromosome 22q12.1.

Associated genes (1):
- hps4 (HPS4, biogenesis of lysosomal organelles complex 3 subunit 2): implicated via orthology, IEA based on HPS4 (Hsa), Hps4 (Mmu)

Identifier: DOID:0060542
Synonyms: HPS4; HPS4-RELATED CONDITION
Parent terms: is a Hermansky-Pudlak syndrome
